# ventricular arrhythmia

Organism: Homo sapiens
Source: Harmonizome dataset HPO Gene-Disease Associations
Set type: phenotype
Association: gene-phenotype associations by mapping disease genes to disease phenotypes
Measurement: association by data aggregation

Genes (36):
- SCN1B (sodium voltage-gated channel beta subunit 1)
- KCNQ1 (potassium voltage-gated channel subfamily Q member 1)
- NAA10 (N-alpha-acetyltransferase 10, NatA catalytic subunit)
- SCN5A (sodium voltage-gated channel alpha subunit 5)
- LDB3 (LIM domain binding 3)
- CAV3 (caveolin 3)
- KCNE3 (potassium voltage-gated channel subfamily E regulatory subunit 3)
- PKP2 (plakophilin 2)
- ACTC1 (actin alpha cardiac muscle 1)
- GPD1L (glycerol-3-phosphate dehydrogenase 1 like)
- TSC2 (TSC complex subunit 2)
- MYH7 (myosin heavy chain 7)
- DPP6 (dipeptidyl peptidase like 6)
- KCNE2 (potassium voltage-gated channel subfamily E regulatory subunit 2)
- MTFMT (mitochondrial methionyl-tRNA formyltransferase)
- GYG1 (glycogenin 1)
- GAA (alpha glucosidase)
- LAMP2 (lysosome associated membrane protein 2)
- RYR2 (ryanodine receptor 2)
- LMNA (lamin A/C)
- PRKAG2 (protein kinase AMP-activated non-catalytic subunit gamma 2)
- TMEM43 (transmembrane protein 43)
- SNTA1 (syntrophin alpha 1)
- CACNA1C (calcium voltage-gated channel subunit alpha1 C)
- KCNH2 (potassium voltage-gated channel subfamily H member 2)
- TSC1 (TSC complex subunit 1)
- RAF1 (Raf-1 proto-oncogene, serine/threonine kinase)
- TGFB3 (transforming growth factor beta 3)
- KCNE1 (potassium voltage-gated channel subfamily E regulatory subunit 1)
- DTNA (dystrobrevin alpha)
- DSP (desmoplakin)
- DSC2 (desmocollin 2)
- KCNJ2 (potassium inwardly rectifying channel subfamily J member 2)
- PLN (phospholamban)
- SLC25A20 (solute carrier family 25 member 20)
- DSG2 (desmoglein 2)

Link: http://compbio.charite.de/hpoweb/showterm?id=HP:0004308
